Organism: Drosophila melanogaster
Source: FlyBase phenotype annotations (phenotypic class, or the anatomical structure affected)

Genes whose perturbation gives this phenotype (24):
- E2f1 (E2F transcription factor 1): E2f1<RNAi.UAS.cJa> (somatic clone) PMID:19966222
- Med (Medea): Med<26> (somatic clone) PMID:16256740; Med<24> (somatic clone) PMID:16256740
- mam (mastermind): mam<8> (somatic clone) PMID:19474148; mam<10> (somatic clone) PMID:19474148
- arm (armadillo): arm<2> (somatic clone) PMID:12783796; arm<3> (somatic clone) PMID:12783796; arm<8> (somatic clone) PMID:12783796; 1 more
- Six4 (Six4): Six4<108> (somatic clone) PMID:27836963
- Zfrp8 (Zinc finger protein RP-8): Zfrp8<SM206> (somatic clone) PMID:24381196
- dap (dacapo): dap<UAS.cdNa> (somatic clone) PMID:19966222
- sgg (shaggy): sgg<M1-1> (somatic clone) PMID:12783796
- egg (eggless): egg<1473> (oogenesis, progressive, somatic clone) PMID:24485852; egg<2138> (oogenesis, progressive, somatic clone) PMID:24485852
- scny (scrawny): scny<02331> (somatic clone) PMID:19039105; scny<f01742> (somatic clone) PMID:19039105
- ptc (patched): ptc<S2> (somatic clone, increased number) PMID:11279500; ptc<S2> (somatic clone) PMID:19474148
- ci (cubitus interruptus): ci<94> (somatic clone) PMID:11279500
- N (Notch): N<55e11> (somatic clone) PMID:38785929
- CycE (Cyclin E): CycE<1F36> (somatic clone) PMID:19966222; CycE<2> (somatic clone) PMID:19966222; CycE<WX> (somatic clone) PMID:19966222; 2 more
- dsh (dishevelled): dsh<4> (somatic clone) PMID:12783796; dsh<3> (somatic clone) PMID:16256740
- boi (brother of ihog): boi<e01708> PMID:21098113; boi<d04197> PMID:21098113
- shg (shotgun): shg<R69> (somatic clone) PMID:12393817; shg<10469> (somatic clone) PMID:12393817
- dom (domino): dom<3> (somatic clone) PMID:16322456; dom<k08108> (somatic clone) PMID:16322456
- smo (smoothened): smo<unspecified> (somatic clone) PMID:11279500; smo<D16> (somatic clone) PMID:19474148; smo<3> (somatic clone) PMID:16256740; 2 more
- hh (hedgehog): hh<ts2> PMID:11279500
- ball (ballchen): ball<2> (somatic clone) PMID:24876388
- Iswi (Imitation SWI): Iswi<2> (somatic clone) PMID:16322456
- Axn (Axin): Axn<S044230> (somatic clone) PMID:12783796
- Su(dx) (Suppressor of deltex): Su(dx)<JD> (somatic clone) PMID:38785929

Phenotype: follicle stem cell
Stem cell from which the follicle cells that envelop the germline cyst derive. They develop from the larval follicle stem cell progenitors (Slaidina et al., 2020). There are two follicle stem cells in each germarium, located at opposite sides of the lateral wall of the germarium, in between regions 2a and 2b (Reilein et al., 2017). Each follicle stem cell produces over 500 follicle cells from nine cell divisions (Airoldi et al., 2011).
Identifier: FBbt:00004903
Synonyms: epithelial follicle stem cell; FSC
Parent terms: is a gonadal somatic stem cell; is a somatic cell of ovariole; part of germarium
